Phenotype: abnormal intestinal transit time
Species: Mus musculus
Database: Mouse Genome Informatics, Mammalian Phenotype annotations of single-gene genotypes
Description: any anomaly in the time it takes for a bolus of material to pass through the intestine
Identifier: MP:0006001
Parent terms: is a abnormal gastrointestinal motility
Child terms with annotated genes: abnormal small intestinal transit time (2); abnormal large intestinal transit time (2)

Genes whose perturbation gives this phenotype (14):
- Actg2 (actin, gamma 2, smooth muscle, enteric): Actg2<em1Yiwan>/Actg2<+> PMID:36264152
- Chd8 (chromodomain helicase DNA binding protein 8): Chd8<tm2.1Kei>/Chd8<+> PMID:27602517; Chd8<tm1Kei>/Chd8<+> PMID:27602517
- Drd2 (dopamine receptor D2): Drd2<tm1Schm>/Drd2<tm1Schm> PMID:16525059
- Ffar3 (free fatty acid receptor 3): Ffar3<tm1Reh>/Ffar3<tm1Reh> PMID:18931303
- Gfra2 (glial cell line derived neurotrophic factor family receptor alpha 2): Gfra2<tm1Jmi>/Gfra2<tm1Jmi> PMID:17585017
- Gucy1b1 (guanylate cyclase 1, soluble, beta 1): Gucy1b1<tm1.1Frb>/Gucy1b1<tm1.1Frb> PMID:17452643
- Hmox2 (heme oxygenase 2): Hmox2<tm1Poss>/Hmox2<tm1Poss> PMID:9405702
- Irag1 (inositol 1,4,5-triphosphate receptor associated 1): Irag1<tm1Jens>/Irag1<tm1Jens> PMID:15483626
- Mir10b (microRNA 10b): Mir10b<em1Rosay>/Mir10b<em1Rosay> PMID:37723933
- Oprm1 (opioid receptor, mu 1): Oprm1<tm1Yxp>/Oprm1<tm1Yxp> PMID:19273844
- Prkg1 (protein kinase, cGMP-dependent, type I): Prkg1<tm1Hfm>/Prkg1<tm1Hfm> PMID:9606187; Prkg1<tm2.1Naw>/Prkg1<tm2.1Naw> PMID:17901360
- Slc12a2 (solute carrier family 12, member 2): Slc12a2<em1Dlp>/Slc12a2<em1Dlp> PMID:31655271
- Slc6a4 (solute carrier family 6 (neurotransmitter transporter, serotonin), member 4): Slc6a4<tm2.1Rbl>/Slc6a4<tm2.1Rbl> PMID:27111230
- Smtn (smoothelin): Smtn<tm1Gve>/Smtn<tm1Gve> PMID:16285958

Further genes annotated to more specific terms (2):
Gpr39 Cckar
